# mitochondrial electron transport, NADH to ubiquinone (GO:0006120)

Organism: Caenorhabditis elegans
Source: WormEnrichr library Coexpression Predicted GO Biological Process 2018
Set type: genes predicted for the term from their co-expression with genes already linked to it

Genes (200):
nhx-8, C14B9.10, mrpl-2, cpz-2, rpl-3, pcp-1, aat-6, gly-5, etfa-1, mev-1, nduf-6, bckd-1B, ubq-2, rpl-9, cpr-4, rps-8, act-5, cpr-5, vha-6, mtss-1, sdhd-1, nuo-1, dpy-13, abhd-3.2, nkb-3,
rpl-10L, ZC434.9, F40A3.3, pcp-4, eelo-2, ldp-1, aqp-1, mrps-15, mrps-12, strt-10, bcat-1, sqt-2, R09F10.1, gta-1, tufm-1, lon-3, K12H4.7, mrps-18B, manf-1, haf-9, T02H6.11, rps-10, phb-1, ctsa-3.1, asg-2,
T16G12.1, daf-22, nduv-2, pcp-2, cri-3, T25B9.9, Y53G8AR.8, mppa-1, F32H5.1, zipt-13, sod-2, col-128, C45E5.1, dpy-8, rps-5, mpk-2, acl-7, F09E5.3, pfn-2, dpyd-1, dpy-5, rpl-24, inx-16, rps-4, cyc-1,
mlc-1, nspg-6, aldo-1, mrpl-11, nuo-5, rps-3, sid-2, mrpl-47, F56F10.1, R07E3.1, nduf-9, rpl-31, C37C3.2, vha-16, sptl-1, abce-1, acox-1.4, ech-5, oatr-1, ech-7, vha-20, gas-1, rps-20, C18B2.5, elo-2,
gpd-2, tmem-135, nhx-2, unc-27, acaa-2, kat-1, T02G5.7, elo-1, spl-1, F58F12.1, rps-16, nduf-7, mlc-2, ctsa-2, mrps-9, asb-2, apy-1, asp-2, cyn-3, prdh-1, timm-17B.1, hmgs-1, pmt-2, ddp-1, rpl-15,
ndus-8, rpl-6, amt-4, cpr-8, zip-3, sqt-1, Y32F6A.4, lon-1, dhs-28, romo-1, cox-15, ndab-1, Y47G6A.19, mans-2, T27E9.2, rpl-34, got-1.2, gsnl-1, adt-2, rpl-14, ndua-7, bas-1, C01B10.3, lon-8, tnt-2,
sdha-1, alp-1, csq-1, haao-1, R102.4, rps-27A, srf-3, cyc-2.1, rpl-26, pcp-3, mai-2, elo-6, Y7A5A.1, pept-1, grd-5, ndub-3, lev-11, dpm-1, hpd-1, cept-1, rpl-35, rps-7, timm-23, let-754, rps-9,
gfm-1, gale-1, acox-1.2, dhcr-24, haf-4, rps-23, tdo-2, rpl-17, rps-19, C14H10.3, vha-1, daf-31, rack-1, tpi-1, rps-15, vha-4, umps-1, rhr-1, AC3.5, atad-3, rps-14, rpsa-1, rpl-22, rol-6, slc-36.2
